Gene set: Clonus
Species: Homo sapiens
Database: Harmonizome dataset DisGeNET Gene-Phenotype Associations
Description: A series of rhythmic and involuntary muscle contractions (at a frequency of about 5 to 7 Hz) that occur in response to an abruptly applied and sustained stretch. (Human Phenotype Ontology, HP_0002169)
Link: https://www.disgenet.org/browser/0/1/0/C0009024
Set type: phenotype
Association: gene-phenotype associations curated from genetic association studies
Measurement: genetic association by data aggregation from genome-wide association and other genetic association studies

Genes (53):
- ABCB7 (ATP binding cassette subfamily B member 7)
- AMPD2 (adenosine monophosphate deaminase 2)
- BRAT1 (BRCA1 associated ATM activator 1)
- CAV1 (caveolin 1)
- CCT5 (chaperonin containing TCP1 subunit 5)
- ERLIN1 (ER lipid raft associated 1)
- FKRP (fukutin related protein)
- GAD2 (glutamate decarboxylase 2)
- GMPPB (GDP-mannose pyrophosphorylase B)
- HIKESHI (heat shock protein nuclear import factor hikeshi)
- IFIH1 (interferon induced with helicase C domain 1)
- IGHMBP2 (immunoglobulin mu DNA binding protein 2)
- KCNT1 (potassium sodium-activated channel subfamily T member 1)
- KIF1A (kinesin family member 1A)
- KIF1C (kinesin family member 1C)
- MED17 (mediator complex subunit 17)
- MT-CO1 (mitochondrially encoded cytochrome c oxidase I)
- MT-CO2 (mitochondrially encoded cytochrome c oxidase II)
- MT-CO3 (mitochondrially encoded cytochrome c oxidase III)
- MT-ND1 (mitochondrially encoded NADH dehydrogenase 1)
- MT-ND4 (mitochondrially encoded NADH dehydrogenase 4)
- MT-ND5 (mitochondrially encoded NADH dehydrogenase 5)
- MT-ND6 (mitochondrially encoded NADH dehydrogenase 6)
- MTRFR (mitochondrial translation release factor in rescue)
- NDP (norrin cystine knot growth factor NDP)
- NIPA1 (NIPA magnesium transporter 1)
- OCRL (OCRL inositol polyphosphate-5-phosphatase)
- OSTM1 (osteoclastogenesis associated transmembrane protein 1)
- PC (pyruvate carboxylase)
- PIGP (phosphatidylinositol glycan anchor biosynthesis class P)
- PLPBP (pyridoxal phosphate binding protein)
- POMGNT1 (protein O-linked mannose N-acetylglucosaminyltransferase 1 (beta 1,2-))
- POMK (protein O-mannose kinase)
- POMT1 (protein O-mannosyltransferase 1)
- POMT2 (protein O-mannosyltransferase 2)
- PRPS1 (phosphoribosyl pyrophosphate synthetase 1)
- PRUNE1 (prune exopolyphosphatase 1)
- PTS (6-pyruvoyltetrahydropterin synthase)
- RTN2 (reticulon 2)
- SEPSECS (Sep (O-phosphoserine) tRNA:Sec (selenocysteine) tRNA synthase)
- SLC16A2 (solute carrier family 16 member 2)
- SLC25A15 (solute carrier family 25 member 15)
- SLC33A1 (solute carrier family 33 member 1)
- SLC6A9 (solute carrier family 6 member 9)
- TANGO2 (transport and golgi organization 2 homolog)
- TIMM50 (translocase of inner mitochondrial membrane 50)
- TRAK1 (trafficking kinesin protein 1)
- TSEN2 (tRNA splicing endonuclease subunit 2)
- UFC1 (ubiquitin-fold modifier conjugating enzyme 1)
- USP8 (ubiquitin specific peptidase 8)
- VPS37A (VPS37A subunit of ESCRT-I)
- WASHC5 (WASH complex subunit 5)
- ZFYVE26 (zinc finger FYVE-type containing 26)
